Set: Frontal Fibrosing Alopecia
Species: Homo sapiens
Database: Harmonizome dataset DisGeNET Gene-Disease Associations
Link: https://www.disgenet.org/browser/0/1/0/C4255374
Set type: disease
Association: gene-disease associations curated from genetic association studies
Measurement: genetic association by data aggregation from genome-wide association and other genetic association studies

Genes (10):
HLA-B, HLA-A, TAC1, PLXNA2, SEMA4B, MTOR, ST3GAL1, CYP1B1, PPARG, CYP21A2
